Gene set: neural crest cell differentiation (GO:0014033)
Species: Danio rerio
Database: FishEnrichr library GO Biological Process 2018
Set type: genes annotated to a Gene Ontology biological process

Genes (51):
adarb1a, alcama, arl6ip1, bmp5, capzb, cax1, ctr9, dhrs9, dla, dlx2a, edn1, eif3ba, erbb3b, fgf3, foxd3, foxi1, gria2a, hmgcrb, hmgcs1, kbtbd8, kctd15a, kctd15b, klhl12, leo1, med12,
med14, mych, myf5, olfm2a, pef1, pknox1, pnn, polr1a, prdm1a, rgs2, rtf1, sema3d, sf3b1, smarca4a, smo, sox10, sox8a, sox8b, tapt1b, tbx1, tfap2a, tfap2c, vgll2a, wtip, zic2a,
zic2b
